Organism: Homo sapiens
Source: miEAA, HMDD precursor

microRNAs (45):
hsa-mir-23a, hsa-mir-30c-2, hsa-mir-483, hsa-mir-21, hsa-mir-145, hsa-let-7g, hsa-mir-146b, hsa-mir-22, hsa-mir-130a, hsa-let-7c, hsa-mir-24-2, hsa-mir-222, hsa-mir-204, hsa-mir-15b, hsa-mir-29a, hsa-mir-363, hsa-let-7i, hsa-mir-34a, hsa-mir-19a, hsa-mir-663a, hsa-mir-143, hsa-let-7f-5p, hsa-mir-125a, hsa-mir-30c-1, hsa-mir-30b,
hsa-mir-126, hsa-let-7b, hsa-let-7d, hsa-mir-106b, hsa-let-7e, hsa-mir-27b, hsa-mir-17, hsa-mir-221, hsa-mir-27a, hsa-mir-146a, hsa-mir-376a-1, hsa-mir-28, hsa-mir-20a, hsa-mir-1298, hsa-mir-106a, hsa-mir-142, hsa-mir-155, hsa-mir-181a-2, hsa-let-7a-5p, hsa-mir-18a

microRNA set: Vascular Disease [unspecific]
